Gene set: nonprogressors
Species: Homo sapiens
Database: Harmonizome dataset GeneRIF Biological Term Annotations
Set type: biological term
Association: gene-biological term associations from literature-supported statements describing functions of genes
Measurement: association by literature curation

Genes (9):
- MBL2 (mannose binding lectin 2)
- CCL5 (C-C motif chemokine ligand 5)
- HLA-B (major histocompatibility complex, class I, B)
- LRP1 (LDL receptor related protein 1)
- PRF1 (perforin 1)
- IL10 (interleukin 10)
- APOBEC3G (apolipoprotein B mRNA editing enzyme catalytic subunit 3G)
- CX3CR1 (C-X3-C motif chemokine receptor 1)
- PSIP1 (PC4 and SRSF1 interacting protein 1)
